Organism: Caenorhabditis elegans
Source: Gene Ontology annotations
Aspect: molecular function
Evidence codes: IBA biological aspect of ancestor; TAS traceable author statement

Genes annotated directly (1):
- mec-18 (AMP-binding domain-containing protein): enables, TAS PMID:12429699; IBA

Genes annotated directly: enables, IBA (8):
pkal-1, acs-10, C25G6.3, acs-6, acs-12, acs-7, acs-14, acs-24

Further genes annotated to more specific terms (20):
acs-1, acs-11, acs-13, acs-15, acs-16, acs-17, acs-18, acs-19, acs-2, acs-20, acs-21, acs-22, acs-3, acs-4, acs-5, suca-1, sucg-1, sucl-1, sucl-2, sur-5

GO term: CoA-ligase activity
Catalysis of the reaction: substrate + ATP + CoASH = AMP + diphosphate + substrate-CoA.
Identifier: GO:0016405
Parent terms: is a acid-thiol ligase activity
Child terms with annotated genes: acetyl-CoA synthetase activity (1); succinate-CoA ligase activity (4); acetoacetate-CoA ligase activity (1); fatty acid-CoA ligase activity (15)
